Transcription factor: Aebp2 (AE binding protein 2)
Species: Mus musculus
Database: TransmiR v3, ChIP-seq

Level 1: binding at a predicted promoter (28):
- mmu-mir-101c
- mmu-mir-10b
- mmu-mir-12185
- mmu-mir-12194
- mmu-mir-12197
- mmu-mir-12201
- mmu-mir-1224
- mmu-mir-1946b
- mmu-mir-3086
- mmu-mir-3093
- mmu-mir-30c-1
- mmu-mir-30e
- mmu-mir-375
- mmu-mir-383
- mmu-mir-5119
- mmu-mir-5120
- mmu-mir-5130
- mmu-mir-5615-1
- mmu-mir-6236
- mmu-mir-6546
- mmu-mir-688
- mmu-mir-690
- mmu-mir-8104
- mmu-mir-8107
- mmu-mir-8109
- mmu-mir-9-1
- mmu-mir-9-3
- mmu-mir-9b-1

Level 2: binding at a promoter supported by high-throughput data (48):
mmu-mir-709, mmu-mir-7015, mmu-mir-6904, mmu-mir-6973b, mmu-mir-873a, mmu-mir-7080, mmu-mir-7073, mmu-mir-301a, mmu-mir-5619, mmu-mir-3618, mmu-mir-7237, mmu-mir-5113, mmu-mir-7650, mmu-mir-350, mmu-mir-7068, mmu-mir-677, mmu-mir-343, mmu-mir-124-3, mmu-mir-7651, mmu-mir-340, mmu-mir-1306, mmu-mir-7652, mmu-mir-7238, mmu-mir-6911, mmu-mir-103-2,
mmu-mir-491, mmu-mir-7071, mmu-mir-151, mmu-mir-876, mmu-mir-763, mmu-mir-8094, mmu-mir-5621, mmu-mir-7017, mmu-mir-7030, mmu-mir-6948, mmu-mir-5624, mmu-mir-193a, mmu-mir-693, mmu-mir-1967, mmu-mir-1291, mmu-mir-3572, mmu-mir-6994, mmu-mir-207, mmu-mir-3077, mmu-mir-186, mmu-mir-664, mmu-mir-6975, mmu-mir-1843b
